Organism: Homo sapiens
Source: DoRothEA, low-confidence levels D and E
Confidence scale: A (highest, curated) to E (lowest, predicted from motifs or co-expression)

Confidence E, positive mode of regulation (305):
AARS2, ABCD4, ACAP1, ACAP3, ADAM11, ADGRB1, AGAP4, AGAP6, AGER, AHSA2P, AKAP8L, AKNA, AKT2, ALOX12, AMT, ANKLE1, ANKMY1, ANKRD10, ANKRD13B, ANKRD13D, ANKRD23, ANKS3, ANKZF1, ANXA2R, AP1G2,
ARAP3, ARGLU1, ARHGEF1, ARMH1, ASIC3, ASPRV1, ATG16L2, ATXN7L2, AZIN2, BBS5, BGLAP, BMP8B, BNIPL, BPNT2, BRF1, BRSK1, C3orf62, C8orf58, CACNB1, CAMKK1, CAPS, CASKIN1, CASP1, CCDC120, CCDC159,
CCDC183, CCDC28B, CCDC88B, CCNL2, CCNP, CD244, CD247, CDCA3, CDK5RAP3, CDK9, CENATAC, CENPT, CEP95, CERS4, CLDN15, CLEC2D, CLK1, CLK3, COG7, COL7A1, COPS7B, CPT1B, CRYGS, CSAD, CXXC1,
DCST2, DCUN1D2, DDB2, DDX56, DEF6, DFFB, DGKA, DHRS1, DIP2A, DNHD1, DONSON, DPH7, DPP7, DRC3, DRD4, DUOX1, DXO, ECHDC2, EFHC1, EGFL8, ENDOV, EPHB3, EVL, EXD3, FAM182B,
FAM193B, FAM229A, FBXO24, FBXO44, FCHO1, FCHSD1, FGF17, GABBR1, GDPD3, GGA1, GGA2, GLUD1, GNB3, GPC2, GPR35, GPS2, GRIPAP1, GRK2, GSDMB, GSTM2, GUCA1B, HAGHL, HAUS8, HDAC10, HDAC3,
HPX, HSD17B1, HSF4, IFT172, IFT20, IKBKB, IL11RA, INPP5E, IRF3, ISYNA1, ITGA2B, ITGB1, ITIH4, JMJD7-PLA2G4B, KAT2A, KCNK7, KCTD13, KDM2B, KHDC4, KIFC2, KLC1, KRTCAP3, LEAP2, LEMD2, LIMD2,
LIME1, LPAR2, LRRC45, LUC7L, LUC7L3, LY6G5C, MAPK13, MAPK8IP3, MAX, MEF2B, MEN1, MIB2, MKNK1, MLLT6, MMUT, MNMIP1, MOV10, MRNIP, MROH6, MRPL38, MSANTD1, MSANTD2, MSS51, MUC20, MYH3,
MYO15A, MYO15B, MZF1, NEIL1, NINL, NISCH, NLRP1, NPC1L1, NPEPL1, NPIPA3, NPIPB3, NPIPB4, NPIPB5, NPRL2, NTN5, OVGP1, OXER1, P2RX7, P3H1, PABPN1, PAGR1, PAQR7, PARD6G, PBX4, PCNX2,
PIK3CD, PIP5KL1, PLCG1, PLD2, PLEKHG5, PLGLB1, PLXDC1, POGZ, POLR2F, POMT1, POU6F1, PPM1M, PRKRIP1, PROCA1, PRPF39, PRR14, PRRT2, PRSS53, PTCH2, PTK6, PTOV1, RAD9A, RASSF1, RBM5, RDH16,
REC8, REM2, RFPL3S, RGS12, RHBDL1, RNF166, RSAD1, SAFB, SAXO4, SDHB, SEC31B, SEPTIN1, SFI1, SGK2, SGSM3, SH3GLB2, SHFL, SIN3B, SIRT7, SLC6A1, SLC9A5, SMO, SMTNL1, SNRNP70, SPACDR,
SRCIN1, SRSF5, STARD3, STK38, STRADA, STRC, STX16, SULT1A3, SYNGR1, SYTL1, TAFAZZIN, TBKBP1, TBX19, TBX21, TCEA2, TCP10L, THOC1, TIAL1, TJAP1, TMC8, TMEM134, TMEM240, TMEM63B, TMPRSS6, TNFRSF25,
TNK2, TRAF3IP3, TRERF1, TRIM73, TTLL3, TVP23A, TYK2, UBAP1L, UCKL1, UCN, UNC13D, UNK, USP20, WBP1, WDR59, XRCC3, XYLT2, ZAP70, ZFAND2B, ZFTRAF1, ZMYND10, ZNF224, ZNF251, ZNF273, ZNF540,
ZNF692, ZNF783, ZNF814, ZNF83, ZNF875

Transcription factor: TFAP2E (transcription factor AP-2 epsilon)
